S100A8 complex
Bos taurus, Gene Ontology annotations

A protein complex composed of a S100A8 dimer and capable of binding to toll-like receptor 4 (TLR4).

Identifier: GO:1990661
Synonyms: S100A8 homodimer
Parent terms: is a protein-containing complex
Aspect: cellular component
Evidence codes: IEA electronic annotation

Genes annotated directly (1):
- S100A8 (S100 calcium binding protein A8): part of, IEA
